# short maxilla

Organism: Mus musculus
Source: Mouse Genome Informatics, Mammalian Phenotype annotations of single-gene genotypes

reduced length of the upper jaw bone

Genes whose perturbation gives this phenotype (47):
- Alx1 (ALX homeobox 1): Alx1<tm1Crm>/Alx1<tm1Crm> PMID:8673125
- am (amputated): am/am PMID:744952
- Arid5b (AT-rich interaction domain 5B): Arid5b<Gt(ROSA)75Sor>/Arid5b<Gt(ROSA)75Sor> PMID:17143286
- Arsb (arylsulfatase B): Arsb<tm1Cptr>/Arsb<tm1Cptr> PMID:8710849; Arsb<m1J>/Arsb<m1J>
- Bcl11b (B cell leukemia/lymphoma 11B): Bcl11b<m1Jpk>/Bcl11b<tm1Jpk> PMID:23727454
- Bey (bulgy-eye): Bey/Bey<+> PMID:9626498
- Bmp5 (bone morphogenetic protein 5): Bmp5<cfe-se7J>/Bmp5<cfe-se7J>
- can (cartilage anomaly): can/can PMID:5548212
- Chst11 (carbohydrate sulfotransferase 11): Chst11<Gt(PT-1)1Wran>/Chst11<Gt(PT-1)1Wran> PMID:16079159
- Crebbp (CREB binding protein): Crebbp<Gt(U-San)112Imeg>/Crebbp<+> PMID:9949198
- Dlx5 (distal-less homeobox 5): Dlx5<tm1Levi>/Dlx5<tm1Levi> PMID:10433909
- E330023G01Rik (RIKEN cDNA E330023G01 gene): E330023G01Rik<Tn(pb-Act-RFP)1.1Zhu>/E330023G01Rik<Tn(pb-Act-RFP)1.1Zhu> PMID:24565867
- Fgfr2 (fibroblast growth factor receptor 2): Fgfr2<tm2.3Dsn>/Fgfr2<+> PMID:11274405; Fgfr2<tm4Lni>/Fgfr2<+> PMID:15316116
- frg: frg/frg
- Gas1 (growth arrest specific 1): Gas1<tm2Fan>/Gas1<tm2Fan> PMID:17504941
- Gli2 (GLI-Kruppel family member GLI2): Gli2<tm1Alj>/Gli2<tm1Alj> PMID:9006072
- Hnrnph2 (heterogeneous nuclear ribonucleoprotein H2): Hnrnph2<em2Jpat>/Y PMID:37463454; Hnrnph2<em1Jpat>/Y PMID:37463454; Hnrnph2<em1Jpat>/Hnrnph2<+> PMID:37463454
- Hoxa3 (homeobox A3): Hoxa3<tm1Mrc>/Hoxa3<tm1Mrc> PMID:1673020
- Hras (Hras proto-oncogene, GTPase): Hras<tm2Xbr>/Hras<tm2Xbr> PMID:18483625
- Kmt2d (lysine (K)-specific methyltransferase 2D): Kmt2d<Gt(RRT024)Byg>/Kmt2d<+> PMID:25273096
- Lmna (lamin A): Lmna<Dhe>/Lmna<+> PMID:20376364
- Ltbp1 (latent transforming growth factor beta binding protein 1): Ltbp1<tm1Rawe>/Ltbp1<tm1Rawe> PMID:17950478
- Ltbp3 (latent transforming growth factor beta binding protein 3): Ltbp3<tm1Bdvc>/Ltbp3<tm1Bdvc> PMID:12379497
- Mir140 (microRNA 140): Mir140<tm1.1Asah>/Mir140<tm1.1Asah> PMID:20466812
- Mmp14 (matrix metallopeptidase 14 (membrane-inserted)): Mmp14<tm1Ktry>/Mmp14<tm1Ktry> PMID:10737763; Mmp14<sabe>/Mmp14<sabe>
- Mmp2 (matrix metallopeptidase 2): Mmp2<tm1Ito>/Mmp2<tm1Ito> PMID:17400654
- Msx1 (msh homeobox 1): Msx1<tm1Rilm>/Msx1<tm1Rilm> PMID:7914451
- Npr2 (natriuretic peptide receptor 2): Npr2<cn>/Npr2<cn> PMID:5713631
- Pax7 (paired box 7): Pax7<tm1Pgr>/Pax7<tm1Pgr> PMID:8631261; Pax7<tm2Pgr>/Pax7<tm2Pgr> PMID:8631261
- Pfas (phosphoribosylformylglycinamidine synthase (FGAR amidotransferase)): Pfas<Sofa-5J>/Pfas<+> PMID:26234751
- Phex (phosphate regulating endopeptidase homolog, X-linked): Phex<Hyp-Duk>/Y PMID:15029877
- Pkdcc (protein kinase domain containing, cytoplasmic): Pkdcc<tm1.1Mask>/Pkdcc<tm1.1Mask> PMID:19465597
- Prdm16 (PR domain containing 16): Prdm16<csp1>/Prdm16<csp1> PMID:20007998
- Ptcra (pre T cell antigen receptor alpha): pta/pta PMID:15548583
- Rdns: Rdns/Rdns<+> PMID:26234751
- Satb2 (special AT-rich sequence binding protein 2): Satb2<tm1Rug>/Satb2<tm1Rug> PMID:16751105
- sbse: sbse/sbse
- Schip1 (schwannomin interacting protein 1): Schip1<Gt(ROSA)77Sor>/Schip1<Gt(ROSA)77Sor> PMID:17143286
- Sh3pxd2b (SH3 and PX domains 2B): Sh3pxd2b<Gt(GST_1527_E5)Lex>/Sh3pxd2b<Gt(GST_1527_E5)Lex> PMID:20137777
- Six1 (sine oculis-related homeobox 1): Six1<tm1Mair>/Six1<tm1Mair> PMID:12834866
- Sox9 (SRY (sex determining region Y)-box 9): Sox9<Bbfc>/Sox9<+> PMID:26234751
- Tcof1 (treacle ribosome biogenesis factor 1): Tcof1<tm1Mjd>/Tcof1<+> PMID:16938878
- Tfap2a (transcription factor AP-2, alpha): Tfap2a<tm1Jae>/Tfap2a<+> PMID:11967920
- Tiparp (TCDD-inducible poly(ADP-ribose) polymerase): Tiparp<Gt(ROSA)79Sor>/Tiparp<Gt(ROSA)79Sor> PMID:17143286
- Trps1 (transcriptional repressor GATA binding 1): Trps1<tm1Ymur>/Trps1<tm1Ymur> PMID:17997399
- Wdr19 (WD repeat domain 19): Wdr19<twto>/Wdr19<twto> PMID:22228095
- Zeb1 (zinc finger E-box binding homeobox 1): Zeb1<tm2Yhi>/Zeb1<tm2Yhi> PMID:9389660

Identifier: MP:0000097
Synonyms: decreased maxilla length; reduced maxilla length; reduced upper jaw length
Parent terms: is a small maxilla; is a short facial bone
